# vascular endothelial growth factor production

Organism: Gallus gallus
Source: Gene Ontology annotations
Aspect: biological process
Evidence codes: IEA electronic annotation; ISS sequence or structural similarity

The appearance of vascular endothelial growth factor production due to biosynthesis or secretion following a cellular stimulus, resulting in an increase in its intracellular or extracellular levels.

Genes annotated directly (3):
- HIF1A (hypoxia inducible factor 1 alpha subunit): involved in, IEA
- IL6 (interleukin 6): involved in, ISS
- IL6R (interleukin 6 receptor): involved in, IEA

Identifier: GO:0010573
Synonyms: VEGF production
Parent terms: is a cytokine production
